GO term: 3-beta-hydroxy-Delta5-steroid dehydrogenase (NAD+) activity
Species: Drosophila melanogaster
Database: Gene Ontology annotations
Description: Catalysis of the reaction: a 3-beta-hydroxy-Delta(5)-steroid + NAD+ = a 3-oxo-Delta(5)-steroid + NADH + H+. Also acts on on 3-beta-hydroxypregn-5-en-20-one to form progesterone.
Identifier: GO:0003854
Synonyms: 3-beta-hydroxy-D5-steroid dehydrogenase activity
Parent terms: is a steroid dehydrogenase activity, acting on the CH-OH group of donors, NAD or NADP as acceptor
Aspect: molecular function
Evidence codes: ISS sequence or structural similarity

Genes annotated directly (1):
- CG7724 (uncharacterized protein): enables, ISS
